# abnormal vitamin d level

Organism: Mus musculus (genes given as human orthologs)
Source: Harmonizome dataset MPO Gene-Phenotype Associations
Set type: phenotype
Association: gene-phenotype associations from phenotyping studies of knockout mice
Measurement: association by various assays depending on phenotype

any anomaly in the concentration of vitamin D, any of a group of related, fat-soluble compounds that are derived from delta-5,7 steroids and play a central role in calcium metabolism; specific forms of vitamin D include calciferol (ergocalciferol; vitamin D2) and cholecalciferol (calciol; vitamin D3) (Mammalian Phenotype Ontology, MP_0011228)

Genes (14):
- CYP24A1 (cytochrome P450 family 24 subfamily A member 1)
- SLC34A1 (solute carrier family 34 member 1)
- TRPV5 (transient receptor potential cation channel subfamily V member 5)
- ABCB4 (ATP binding cassette subfamily B member 4)
- SLC34A3 (solute carrier family 34 member 3)
- GALNT3 (polypeptide N-acetylgalactosaminyltransferase 3)
- PHEX (phosphate regulating endopeptidase X-linked)
- FGF23 (fibroblast growth factor 23)
- VDR (vitamin D receptor)
- GC (GC vitamin D binding protein)
- KL (klotho)
- SLC34A2 (solute carrier family 34 member 2)
- CYP27A1 (cytochrome P450 family 27 subfamily A member 1)
- CLDN16 (claudin 16)

Link: http://www.informatics.jax.org/searches/Phat.cgi?id=MP:0011228
